# Joubert syndrome 24

Organism: Homo sapiens
Source: Alliance of Genome Resources disease annotations
Evidence codes: IAGP association of genotype and phenotype

A Joubert syndrome characterized by delayed psychomotor development and molar tooth sign on brain MRI that has material basis in homozygous mutation in the TCTN2 gene on chromosome 12q24.

Associated genes (1):
- TCTN2 (tectonic family member 2): implicated, IAGP

Identifier: DOID:0110993
Synonyms: JBTS24
Parent terms: is a Joubert syndrome
